Organism: Homo sapiens
Source: Harmonizome dataset HMDB Metabolites of Enzymes
Set type: metabolite
Association: protein-metabolite associations by manual literature curation
Measurement: association by literature curation

Genes (34):
- MTTP (microsomal triglyceride transfer protein)
- APOE (apolipoprotein E)
- CETP (cholesteryl ester transfer protein)
- LIPC (lipase C, hepatic type)
- PNLIP (pancreatic lipase)
- PNLIPRP1 (pancreatic lipase related protein 1)
- LIPG (lipase G, endothelial type)
- LIPE (lipase E, hormone sensitive type)
- CD36 (CD36 molecule (CD36 blood group))
- DGAT1 (diacylglycerol O-acyltransferase 1)
- PNPLA3 (patatin like domain 3, 1-acylglycerol-3-phosphate O-acyltransferase)
- CES1 (carboxylesterase 1)
- DGAT2 (diacylglycerol O-acyltransferase 2)
- APOA1 (apolipoprotein A1)
- CEL (carboxyl ester lipase)
- CPT1B (carnitine palmitoyltransferase 1B)
- APOA5 (apolipoprotein A5)
- SLC27A1 (solute carrier family 27 member 1)
- MOGAT3 (monoacylglycerol O-acyltransferase 3)
- PNPLA4 (patatin like domain 4, phospholipase and triacylglycerol lipase)
- APOA4 (apolipoprotein A4)
- LPL (lipoprotein lipase)
- MGLL (monoglyceride lipase)
- PLB1 (phospholipase B1)
- LIPA (lipase A, lysosomal acid type)
- CPT2 (carnitine palmitoyltransferase 2)
- P4HB (prolyl 4-hydroxylase subunit beta)
- MOGAT1 (monoacylglycerol O-acyltransferase 1)
- PNLIPRP2 (pancreatic lipase related protein 2 (gene/pseudogene))
- APOC3 (apolipoprotein C3)
- APOB (apolipoprotein B)
- LIPF (lipase F, gastric type)
- MOGAT2 (monoacylglycerol O-acyltransferase 2)
- CPT1A (carnitine palmitoyltransferase 1A)

Set: TG(15:0/22:4(7Z,10Z,13Z,16Z)/20:4(8Z,11Z,14Z,17Z))
Link: http://www.hmdb.ca/metabolites/HMDB43593
